Organism: Homo sapiens
Source: Gene Ontology annotations
Aspect: biological process
Evidence codes: IBA biological aspect of ancestor; IEA electronic annotation; TAS traceable author statement

Genes annotated directly (6):
- CNOT4 (CCR4-NOT transcription complex subunit 4): involved in, IBA
- PNRC2 (proline rich nuclear receptor coactivator 2): involved in, TAS PMID:19150429
- EDC4: involved in, IEA; IBA
- EDC3: involved in, IEA; IBA
- DCP1A: involved in, IBA
- DCP1B: involved in, IBA

GO term: deadenylation-independent decapping of nuclear-transcribed mRNA
Cleavage of the 5'-cap of a nuclear-transcribed mRNA that is independent of poly(A) tail shortening.
Identifier: GO:0031087
Synonyms: deadenylylation-independent decapping
Parent terms: is a mRNA methylguanosine-cap decapping; part of nuclear-transcribed mRNA catabolic process, deadenylation-independent decay
